# PMC6441874-mmc1.xlsx-Supplemental Table 2-Nearest Gene Up-Reg In RCC

Organism: Homo sapiens
Source: Enrichr library Rummagene signatures
Set type: gene sets mined from supplementary tables of open-access papers
Resource: https://rummagene.com/

Labelled up (116):
- ABCC2 (ATP binding cassette subfamily C member 2)
- ACKR3 (atypical chemokine receptor 3)
- ACO1 (aconitase 1)
- ADRA1B (adrenoceptor alpha 1B)
- AGT (angiotensinogen)
- ANO6 (anoctamin 6)
- ANXA4 (annexin A4)
- APOL1 (apolipoprotein L1)
- APOL2 (apolipoprotein L2)
- AUH (AU RNA binding methylglutaconyl-CoA hydratase)
- B9D2 (B9 domain containing 2)
- BCL6 (BCL6 transcription repressor)
- BEAN1 (brain expressed associated with NEDD4 1)
- BET1 (Bet1 golgi vesicular membrane trafficking protein)
- BIVM (basic, immunoglobulin-like variable motif containing)
- BNIP3 (BCL2 interacting protein 3)
- C2CD3 (C2 domain containing 3 centriole elongation regulator)
- CACNA2D3 (calcium voltage-gated channel auxiliary subunit alpha2delta 3)
- CCDC149 (coiled-coil domain containing 149)
- CD70 (CD70 molecule)
- CEP43 (centrosomal protein 43)
- CFAP410 (cilia and flagella associated protein 410)
- CLASP1 (cytoplasmic linker associated protein 1)
- CLDN20 (claudin 20)
- CPA6 (carboxypeptidase A6)
- CREBRF (CREB3 regulatory factor)
- CYP24A1 (cytochrome P450 family 24 subfamily A member 1)
- DISP1 (dispatched RND transporter family member 1)
- DNAJC12 (DnaJ heat shock protein family (Hsp40) member C12)
- DPY19L4 (dpy-19 like 4)
- EIF2AK3 (eukaryotic translation initiation factor 2 alpha kinase 3)
- ENDOV (endonuclease V)
- ENPP3 (ectonucleotide pyrophosphatase/phosphodiesterase 3)
- ESYT2 (extended synaptotagmin 2)
- FABP3 (fatty acid binding protein 3)
- FBXW5 (F-box and WD repeat domain containing 5)
- FSBP (fibrinogen silencer binding protein)
- GALNT14 (polypeptide N-acetylgalactosaminyltransferase 14)
- GLUD1 (glutamate dehydrogenase 1)
- GLUD2 (glutamate dehydrogenase 2)
- GORASP2 (golgi reassembly stacking protein 2)
- HPD (4-hydroxyphenylpyruvate dioxygenase)
- HPN (hepsin)
- IFI27 (interferon alpha inducible protein 27)
- IFI27L1 (interferon alpha inducible protein 27 like 1)
- IFI27L2 (interferon alpha inducible protein 27 like 2)
- IL23R (interleukin 23 receptor)
- JAG1 (jagged canonical Notch ligand 1)
- JCAD (junctional cadherin 5 associated)
- JRK (Jrk helix-turn-helix protein)
- KIAA1671 (KIAA1671)
- KLRG2 (killer cell lectin like receptor G2)
- LRATD2 (LRAT domain containing 2)
- LRRC37A (leucine rich repeat containing 37A)
- LRRC37A2 (leucine rich repeat containing 37 member A2)
- LRRC37A3 (leucine rich repeat containing 37 member A3)
- LRRC37B (leucine rich repeat containing 37B)
- LRRC41 (leucine rich repeat containing 41)
- MEX3B (mex-3 RNA binding family member B)
- MIB2 (MIB E3 ubiquitin protein ligase 2)
- MORN4 (MORN repeat containing 4)
- NEDD9 (neural precursor cell expressed, developmentally down-regulated 9)
- NEK1 (NIMA related kinase 1)
- NEK6 (NIMA related kinase 6)
- NETO2 (neuropilin and tolloid like 2)
- NPBWR1 (neuropeptides B and W receptor 1)
- OGFR (opioid growth factor receptor)
- OXR1 (oxidation resistance 1)
- PDE6D (phosphodiesterase 6D)
- PDHB (pyruvate dehydrogenase E1 subunit beta)
- PFKL (phosphofructokinase, liver type)
- PFKP (phosphofructokinase, platelet)
- PHAX (phosphorylated adaptor for RNA export)
- PHKA2 (phosphorylase kinase regulatory subunit alpha 2)
- PIGF (phosphatidylinositol glycan anchor biosynthesis class F)
- PIGP (phosphatidylinositol glycan anchor biosynthesis class P)
- PLEKHM3 (pleckstrin homology domain containing M3)
- PNRC1 (proline rich nuclear receptor coactivator 1)
- POU5F1 (POU class 5 homeobox 1)
- POU5F1B (POU class 5 homeobox 1B)
- PREX2 (phosphatidylinositol-3,4,5-trisphosphate dependent Rac exchange factor 2)
- REEP5 (receptor accessory protein 5)
- RIMOC1 (RAB7A interacting MON1-CCZ1 complex subunit 1)
- RNASET2 (ribonuclease T2)
- RNF149 (ring finger protein 149)
- ROPN1L (rhophilin associated tail protein 1 like)
- RTL6 (retrotransposon Gag like 6)
- RUSF1 (RUS family member 1)
- SEC61G (SEC61 translocon subunit gamma)
- SH3TC1 (SH3 domain and tetratricopeptide repeats 1)
- SHANK2 (SH3 and multiple ankyrin repeat domains 2)
- SLC7A5 (solute carrier family 7 member 5)
- SMAD9 (SMAD family member 9)
- SSC4D (scavenger receptor cysteine rich family member with 4 domains)
- SUSD4 (sushi domain containing 4)
- TANC2 (tetratricopeptide repeat, ankyrin repeat and coiled-coil containing 2)
- TMEM106A (transmembrane protein 106A)
- TMEM120A (transmembrane protein 120A)
- TMEM141 (transmembrane protein 141)
- TMEM47 (transmembrane protein 47)
- TNFRSF19 (TNF receptor superfamily member 19)
- TNFSF9 (TNF superfamily member 9)
- TNRC6B (trinucleotide repeat containing adaptor 6B)
- TSPAN12 (tetraspanin 12)
- TTC23 (tetratricopeptide repeat domain 23)
- TUB (TUB bipartite transcription factor)
- UBALD1 (UBA like domain containing 1)
- UBE2D2 (ubiquitin conjugating enzyme E2 D2)
- UGT1A1 (UDP glucuronosyltransferase family 1 member A1)
- WDR72 (WD repeat domain 72)
- WFDC3 (WAP four-disulfide core domain 3)
- ZBTB47 (zinc finger and BTB domain containing 47)
- ZCCHC24 (zinc finger CCHC-type containing 24)
- ZFAND2A (zinc finger AN1-type containing 2A)
- ZKSCAN7 (zinc finger with KRAB and SCAN domains 7)
- ZNF852 (zinc finger protein 852)

Study: PMC6441874
